microRNA set: calcium-independent cell-cell adhesion via plasma membrane cell-adhesion molecules (GO:0016338)
Species: Mus musculus
Database: miEAA, GO Annotations indirect mature

microRNAs (10):
mmu-miR-124-3p, mmu-miR-16-5p, mmu-miR-5101, mmu-miR-15a-5p, mmu-miR-126a-5p, mmu-let-7b-5p, mmu-miR-7b-5p, mmu-miR-694, mmu-miR-155-5p, mmu-miR-181a-5p
